mRNA processing
Candida albicans SC5314, Gene Ontology annotations

Any process involved in the conversion of a primary mRNA transcript into one or more mature mRNA(s) prior to translation into polypeptide.

Identifier: GO:0006397
Parent terms: is a RNA processing; is a mRNA metabolic process
Child terms with annotated genes: mRNA splicing, via spliceosome (86); 7-methylguanosine mRNA capping (3); mRNA 3'-end processing (5)
Aspect: biological process
Evidence codes: IEA electronic annotation; IGI genetic interaction

Genes annotated directly (1):
- GCR3 (Gcr3p): acts upstream of or within, IGI with SGD:S000004732 PMID:10206191

Genes annotated directly: acts upstream of or within, IEA (8):
- SSU72 (RNA polymerase II subunit A C-terminal domain phosphatase)
- CAALFM_C201820CA (uncharacterized protein)
- CAALFM_C204870CA (uncharacterized protein)
- CAALFM_C501310WA (uncharacterized protein)
- DBR1 (RNA lariat debranching enzyme)
- IRE1 (bifunctional endoribonuclease/protein kinase)
- PAN3 (Pan3p)
- SNP3 (Sm-like protein)

Further genes annotated to more specific terms (91):
ABD1 BRR2 BUD31 C2_04070C_A C4_06180C_A CAALFM_C102090CA CAALFM_C102900CA CAALFM_C104120CA CAALFM_C104790WA CAALFM_C104990CA CAALFM_C105220CA CAALFM_C108890CA CAALFM_C111090CA CAALFM_C111280WA CAALFM_C111300CA CAALFM_C112630CA CAALFM_C112670CA CAALFM_C112750CA CAALFM_C200280CA CAALFM_C202150CA CAALFM_C202300WA CAALFM_C206650CA CAALFM_C206790WA CAALFM_C300100WA CAALFM_C300500CA
CAALFM_C300660WA CAALFM_C303330CA CAALFM_C305150WA CAALFM_C305940CA CAALFM_C401280CA CAALFM_C403150WA CAALFM_C404930CA CAALFM_C500790CA CAALFM_C500920WA CAALFM_C501930WA CAALFM_C502810WA CAALFM_C503110CA CAALFM_C601200WA CAALFM_CR02590CA CAALFM_CR08900CA CAALFM_CR10060WA CEF1 CET1 CGT1 CR_00500C_A CR_03190C_A CWC22 DBP2 ESS1 EXM2
FAL1 HUB1 ISY1 LEA1 LSM4 LSM5 LSM6 MSL5 MUD2 PRP11 PRP18 PRP19 PRP22 PRP3 PRP39 PRP4 PRP40 PRP42 PRP45 PRP5 PRP8 SKY1 SLU7 SMB1 SMD1
SMD2 SMD3 SME1 SMX2 SMX4 SNP1 SNR6 SNU114 SNU13 SNU66 SUB2 SYF1 TRY2 YHC1 YPT1 YSF3
